microRNA set: GCGCUUC
Species: Gallus gallus
Database: miEAA, miRBase Seed family mature

microRNAs (1):
- gga-miR-1633
